Organism: Canis lupus familiaris
Source: Gene Ontology annotations
Aspect: biological process
Evidence codes: IEA electronic annotation

Genes annotated directly (3):
- NUDT3 (nudix hydrolase 3): involved in, IEA
- LOC119879134 (diphosphoinositol polyphosphate phosphohydrolase 3-beta): involved in, IEA
- NUDT4 (nudix hydrolase 4): involved in, IEA

GO term: adenosine 5'-(hexahydrogen pentaphosphate) catabolic process
The chemical reactions and pathways resulting in the breakdown of adenosine 5'-(hexahydrogen pentaphosphate).
Identifier: GO:1901911
Synonyms: adenosine 5'-(hexahydrogen pentaphosphate) breakdown; adenosine 5'-(hexahydrogen pentaphosphate) catabolism; adenosine 5'-(hexahydrogen pentaphosphate) degradation
Parent terms: is a purine ribonucleotide catabolic process
